Compound: CEFOPERAZONE SODIUM
Species: Homo sapiens
Database: DSigDB
Evidence: approved drug, PubChem bioassay activity

Targets (1):
- AHR (aryl hydrocarbon receptor): AhR Potency (uM) 33.4915 uM
